Experiment (factor, PMID, method, cell type, species): RUNX1 17652178 CHIPCHIP JURKAT HUMAN
Species: Homo sapiens
Database: ChEA3, literature ChIP-seq library
Content: genes bound by the factor in one published ChIP-seq study

Putative targets (887):
ST7L, MCF2L, ACVR2A, NAV3, CKLF, MGAT4B, IRAG2, CYP24A1, PHF20, SLC38A2, RXRA, LYSMD2, CHI3L2, TMEM69, NDUFB6, LIN37, FCRLB, GADD45A, VANGL1, ITPRIP, ATP11C, ZNF225, PITPNB, ANKRD26, RSPH4A,
ARHGAP24, TMEM62, SLC9D1, ATP11B, MRPL32, DMTN, RUNX1, USF1, BIRC3, TMX4, PSMD11, SLC17A8, NCKAP1, ATG3, RNASE6, HNF4G, POU3F3, SLC17A7, ANKZF1, ZFHX4, CABP1, FGR, JARID2, AP2A2, IGFBP7,
ESAM, H4C16, CAPN6, H2AC6, CA5B, CD163L1, POU2F1, CEP290, CLPB, RPL41, ACADM, UBE2J1, LIPG, LATS1, NACC1, PRDX1, SUPT7L, PSIP1, ATL1, GSC, P2RX1, YY2, CYFIP2, CRHR1, CD1B,
PRKAB1, BAIAP2, ANXA1, ZNF407, ANK2, OR8K5, STAG2, BHLHA15, RAPGEF6, SLC47A1, MX2, BMAL1, HMGN5, ARHGEF12, BNC2, CYP51A1, IGF2BP3, BDNF, CDC25B, ATF6, ACE2, DYNC1I2, SLC6A5, IRX2-DT, STMN2,
SMARCAL1, PITX2, SNAP91, LDHB, MRPL14, PRKACG, PTGDS, ZNF224, STT3B, IQGAP2, RBM3, TBXAS1, ELAVL2, TBL1XR1, DDX23, SYNRG, PCDHB11, VASP, MYF6, OGN, OR1N2, PCDHB4, PIKFYVE, LEF1, SPTY2D1,
HOXD12, TLCD5, CDH12, RAB30, TRIB1, PRRG3, COMMD3, DMTF1, RASSF5, SNRNP27, CCL18, GEN1, ARID5A, NME1, ZHX1, PJA2, RNASEH2B, CPSF6, SCHIP1, KLHL4, ERBIN, SPAG8, LIG4, H1-5, CDK13,
HIPK1, ADAMTS1, MND1, SLC30A6, DDX3X, SOHLH2, WASHC4, SNUPN, OR10T2, ICOS, BOLA1, TNFAIP3, HCN1, IL6R, ARHGAP45, INPP5F, SRPK2, NPAS4, MAP3K13, SHMT1, MINDY2, PSMB5, H4C12, DDX59, CLDN9,
RPS15, INTU, SLA, NRK, PRKACA, TBC1D1, FUT8, WSB1, METTL6, CDKN1B, ITGAL, RAD51AP1, CTTN, HERPUD1, DCN, RBFOX1, NFE2L1, H2AZ2, TRAF2, CD164, SERPINE1, SPTAN1, FURIN, MAPDA, UBXN10,
RIOK2, NFE2L2, RXFP1, ST8SIA4, RAB3D, PANX1, CNOT4, CD1A, MORC4, GFRAL, GTF2I, MET, CLCA1, PCDH10, BRD2, DIAPH2, SDCCAG8, NMUR2, METTL3, TFIP11, RETNLB, SNAPC3, HSF1, LRRC41, SNURF,
APC, TPM4, UPP2, ERMN, OLIG2, MRPL22, SMUG1, VWCE, MIA2, RPE, PEG3, EVI2B, XAF1, LCP1, PTK2, CHD3, THOC1, SF1, DEK, THRAP3, CHD2, MYL1, SAMHD1, PHF12, TTYH3,
DMBT1, LAMC1, H3C2, SOBP, SIDT2, RAB43, TOX, ATP6V0E2, CCM2, HHIP, PNPLA6, RBPMS, KBTBD6, PHAF1, CCT7, ZNF233, TMTC3, TRPC6, DNTT, PCNT, MTA3, ZNF136, PALD1, TLN1, RAG2,
CRLF3, ING4, STAM, GAD2, SART3, DOK5, PCYT1B, ANKRD44, DLGAP2, MTMR4, B3GALT1, PGLYRP4, PSMA3, SCFD2, IARS1, SERPINB8, PLEKHA1, ADORA2A, TREML2, IER3, SSBP4, TLE4, BHLHE41, DMD, UVRAG,
BTRC, CNBP, TMEM158, H2BC13, NABP1, SRRT, TIAM1, CTH, OR6T1, ACP1, HGF, DSTN, CD3E, STAMBPL1, CCDC34, PRKD2, SOCS7, DNTTIP2, AAK1, STYK1, TGM6, SET, FEM1A, TRMT10C, FSTL5,
CEP68, ATP13A4, HPS4, C5orf34, OSBPL8, LIN28A, AKT1S1, GRIA2, TFEC, SESN3, RXFP3, OR4K17, STK16, CTNND1, CAMSAP2, CCNI, TBL1X, RPS3A, KCNIP4, TP53BP2, ETS1, GUK1, RORA, UBE3C, SHQ1,
HAPSTR1, MAN2A1, STK17B, LCK, LRRC1, CORO6, R3HDM2, CORO7, CCDC28A, STK38L, FBXW8, GABRA4, IL16, ASB11, COQ4, BMP4, ARHGEF3, PEX26, S100A10, SNTB2, RRM1, GRM7, HSP90B1, COX7C, FTSJ3,
CLDN3, ANKRD35, SLC26A9, FBXO11, AEBP1, ATOH8, ACTL6A, POMT1, VAPA, PPARGC1A, TNFRSF13C, CIAO2A, PYGM, BAZ1B, IL1R2, ZNF133, SERPINA7, H1-2, HMGN4, PRKAR1A, ITGA4, FZD6, HPCAL1, PAN2, PDC,
EIF2S3, CSTA, MYO18B, ARFGAP1, NR4A2, EGR1, UBC, IRF2BP2, LENEP, XPC, DLL1, DIABLO, TRMT13, WDR36, OR5T3, OR51L1, MRO, EMILIN1, IKZF1, TRAT1, MRPL12, ZBTB7B, SPTA1, GPC5, CRYBB3,
ADARB2, CASP8, FOXP2, GSK3A, CTTNBP2, RNF145, ADAMTS19, NUP85, KCNA3, CLDN10, GPR148, RAPH1, NBEA, RGMB, WDFY3, ARHGEF10, ARHGAP18, EN1, CACNA1I, KTN1, RAB24, PLCB4, FUS, PATE1, HELLS,
SYNM, GLI3, HUS1, HNRNPA0, ITLN2, STIM2, CTNNA3, EIF3J, MNAT1, NOX4, RNF168, NOG, NDFIP1, AQP3, UTP11, MAPRE2, IKZF2, CLIC3, ANO6, EFEMP1, SON, SSTR1, RAB40C, COLEC11, PSMA6,
SOX17, RASSF4, H2AC16, HNRNPUL1, ITGB1, LRCH1, EVI2A, LYST, UQCR10, ARID1A, OR4K5, B3GALT2, GPR12, RHOJ, CCDC91, IL10, GLG1, ACSL3, FGF18, TRAPPC13, ZMYM4, STAT3, EFHC2, POLI, CD69,
C11orf71, KLF12, CD5L, BRIP1, CD28, SLC8A1, HAO1, CTDP1, TMA16, BCL11A, PTEN, CHCHD2, SLC38A12, ACOX1, GPSM3, EIF5A, IGIP, EMID1, FGFR1, CPEB4, PEX13, SIX6, TEX2, TC2N, LHX2,
ACP3, CFLAR, PRMT2, FLT1, NT5M, DAPK1, DNAJA3, BEST3, FLI1, SMAD5, REG4, KIF2B, TRUB2, RHOH, SLC38A7, PPP2R5A, SPN, KNL1, SOCS2, FTL, LYZ, TRRAP, H3-3B, C4orf46, TNFRSF10D,
FOXF2, APOL6, TDP2, DHRS11, AGFG1, PHC1, CDT1, KRT1, CHMP2B, TNNI3K, CEP20, MARK2, TMEM123, IFIT3, VPS13A, CALCOCO2, SH2D1A, RHOG, BAMBI, EED, NR3C2, NKX2-3, EML3, PTPN22, SLC6A3,
PRR4, EFNA5, RASA3, HMG20A, GOLGA2, ANO4, HSPA2, SNAP25, INPP5K, PGAM2, PDE3B, DMWD, API5, SMAD3, SNORA55, NAT10, FGF13, H3-3A, ATP6V0B, TNFSF4, ZNF541, DLX2, FUT9, ADGRG7, RCN2,
PPTC7, XRN1, RNF125, NUFIP2, HEXIM1, NPM1, WDR46, RCAN1, TBKBP1, NSD1, KCNAB2, LSM8, ATP2B1, CNPY2, MOB3B, TMIGD1, CEP44, SLIT1, RGCC, ZNF665, EXPH5, KLHL34, SLCO1A2, RPRM, PRDM5,
NUP62, LZTS2, VRK2, LAT2, MAB21L1, ASB5, DGAT2, MKI67, YBX3, GALNT6, ELP3, FBXO8, MOS, PPP1R16B, FST, NMT2, SLC38A1, ADIPOR2, HOXD8, SGO1, GREB1L, CTNNB1, TTC9C, STAU2, SCRG1,
ASCL1, SNRPA, VPS37A, DTNA, BATF, ASCL4, GLIPR1, SRI, CCPG1, CLEC2B, GJA1, SLC7A8, CHM, YBX1, MARCHF10, AMER2, FAM133A, RAB3GAP1, NUDT10, CCDC57, IL17RA, PRKCI, SNAPC1, TMEM156, MTA2,
HOXB2, CSTF2T, HERC5, SRSF5, FYN, PCDHB9, HOXA9, IGLL1, PPP2R5C, RAB8B, LHX5, PGC, GZMA, ZFYVE9, IFT56, CORO1A, PELO, APBB2, TDRD7, SLC6A14, DARS2, KRIT1, RDH10, TRAPPC10, CD53,
RUNX2, CNKSR2, TPM1, WDR81, TUBB4B, PAX6, CDH10, MXRA7, LINS1, CLASP1, STX16, RBMX2, LCP2, KCNA6, SCN3A, PTPN14, ANKRD10, DNAI3, WDR1, CDCA7, NEIL1, PDLIM3, VPS26A, LMO2, GRM3,
BRINP1, MRPS18B, BUB1, RFX3, HILPDA, NDC1, FBXW7, EIF3F, CYP2E1, IER5, DPAGT1, FGF9, PRCC, TCHHL1, C3orf62, MAT2B, NAPA, RORC, STIP1, DHCR24, STK17A, MRPL24, AXIN2, SLC43A3, ARRDC3,
H2AX, H4C5, FAM32A, ALG13, USP44, TCF12, CBLL1, EGR2, ZNF337, QPCT, ABLIM1, PLAGL1, ETFDH, TRIM47, HEY1, CSPP1, NFATC1, HEMGN, AP2S1, METTL17, ENOX2, PTRHD1, RALA, CCL1, OR2L13,
BLZF1, PI16, HMGCR, ARHGAP6, DYNC2LI1, PAX3, SFT2D2, TAGAP, ZBP1, TFPT, GTF2A1, SNRPN, STEAP2, ORMDL3, ANTXR1, CTU1, CELF2, IL18RAP, VNN2, KIFAP3, SEC23B, GRHL3, RBSN, HAS3, NANOS1,
ATG4C, ARHGEF2, TENT5C, DOHH, HK2, RASL11B, H4C8, OSTN, SNRNP70, ATP6V0A1, SLC39A9, GNG12, DYRK1B, EEPD1, SNORA73A, NOL3, SOX4, CWH43, TJP1, WDR44, WAS, POLR3C, NKD1, RGN, PRPF31,
STIM1, PPIB, RTL9, SAMD3, GSPT2, TAAR1, ADD3, OR52N4, PRR5L, PCM1, PAPSS1, MSL2, PRPF40B, EDN3, KRT10, LY6E, ARPP21, RPL36AL, NEK11, SUPT16H, ZNF583, RAP2B, EIF1B, GRK5, SCML1,
AFF4, NET1, MS4A3, CTDSP1, RAD21, SC5D, NNT, PATZ1, LRRC25, CAND1, ETV1, ZMPSTE24, H1-0, LHX1, FAM111A, KPNA4, ANK3, ZNF219, ATRNL1, TARS3, EIF4E, NFE2, ETV6, ZRANB3, TMX3,
NCLN, MKRN3, SUCLG1, ZSCAN21, S100A11, GATC, SLC3A2, MTHFD2L, CREBBP, PTGDR, CREG1, CBFA2T3
